Organism: Homo sapiens
Source: Harmonizome dataset Rummagene Transcription Factor Associations 2026
Set type: transcription factor
Association: gene-transcription factor associations from automated text-mining of biomedical literature
Measurement: association by text-mining

Genes (109):
- ATF1 (activating transcription factor 1)
- ATF3 (activating transcription factor 3)
- BACH1 (BTB domain and CNC homolog 1)
- BCL3 (BCL3 transcription coactivator)
- BCLAF1 (BCL2 associated transcription factor 1)
- BHLHE40 (basic helix-loop-helix family member e40)
- BRCA1 (BRCA1 DNA repair associated)
- CBX3 (chromobox 3)
- CCNT2 (cyclin T2)
- CEBPB (CCAAT enhancer binding protein beta)
- CEBPD (CCAAT enhancer binding protein delta)
- CHD1 (chromodomain helicase DNA binding protein 1)
- CHD2 (chromodomain helicase DNA binding protein 2)
- CHD7 (chromodomain helicase DNA binding protein 7)
- CREB1 (cAMP responsive element binding protein 1)
- CTBP2 (C-terminal binding protein 2)
- CTCF (CCCTC-binding factor)
- CUX1 (cut like homeobox 1)
- E2F4 (E2F transcription factor 4)
- E2F6 (E2F transcription factor 6)
- EGR1 (early growth response 1)
- ELF1 (E74 like ETS transcription factor 1)
- ELK1 (ETS transcription factor ELK1)
- EP300 (EP300 lysine acetyltransferase)
- ETS1 (ETS proto-oncogene 1, transcription factor)
- EZH2 (enhancer of zeste 2 polycomb repressive complex 2 subunit)
- FOS (Fos proto-oncogene, AP-1 transcription factor subunit)
- FOXA1 (forkhead box A1)
- FOXA2 (forkhead box A2)
- FOXP2 (forkhead box P2)
- GABPA (GA binding protein transcription factor subunit alpha)
- GATA1 (GATA binding protein 1)
- GATA2 (GATA binding protein 2)
- GTF2B (general transcription factor IIB)
- GTF2F1 (general transcription factor IIF subunit 1)
- H2AZ1 (H2A.Z variant histone 1)
- HCFC1 (host cell factor C1)
- HDAC1 (histone deacetylase 1)
- HDAC2 (histone deacetylase 2)
- HDAC6 (histone deacetylase 6)
- HMGN3 (high mobility group nucleosomal binding domain 3)
- IRF1 (interferon regulatory factor 1)
- IRF3 (interferon regulatory factor 3)
- JUN (Jun proto-oncogene, AP-1 transcription factor subunit)
- JUND (JunD proto-oncogene, AP-1 transcription factor subunit)
- KAT2A (lysine acetyltransferase 2A)
- KDM4A (lysine demethylase 4A)
- KDM5A (lysine demethylase 5A)
- KDM5B (lysine demethylase 5B)
- MAFF (MAF bZIP transcription factor F)
- MAFK (MAF bZIP transcription factor K)
- MAX (MYC associated transcriptional regulator X)
- MAZ (MYC associated zinc finger protein)
- MTA3 (metastasis associated 1 family member 3)
- MXI1 (MAX interactor 1, dimerization protein)
- MYB (MYB proto-oncogene, transcription factor)
- MYBL2 (MYB proto-oncogene like 2)
- MYC (MYC proto-oncogene, bHLH transcription factor)
- MYOG (myogenin)
- NELFE (negative elongation factor complex member E)
- NFIC (nuclear factor I C)
- NFYA (nuclear transcription factor Y subunit alpha)
- NFYB (nuclear transcription factor Y subunit beta)
- NR2F2 (nuclear receptor subfamily 2 group F member 2)
- NRF1 (nuclear respiratory factor 1)
- NSD2 (nuclear receptor binding SET domain protein 2)
- PAX5 (paired box 5)
- PHF8 (PHD finger protein 8)
- PML (PML nuclear body scaffold)
- POLR2A (RNA polymerase II subunit A)
- POU2F2 (POU class 2 homeobox 2)
- RAD21 (RAD21 cohesin complex component)
- RBBP5 (RB binding protein 5, histone lysine methyltransferase complex subunit)
- RCOR1 (REST corepressor 1)
- REST (RE1 silencing transcription factor)
- RFX5 (regulatory factor X5)
- RUNX3 (RUNX family transcription factor 3)
- SAP30 (Sin3A associated protein 30)
- SETDB1 (SET domain bifurcated histone lysine methyltransferase 1)
- SIN3A (SIN3 transcription regulator family member A)
- SIRT6 (sirtuin 6)
- SIX5 (SIX homeobox 5)
- SMC3 (structural maintenance of chromosomes 3)
- SP1 (Sp1 transcription factor)
- SP4 (Sp4 transcription factor)
- SRF (serum response factor)
- STAT1 (signal transducer and activator of transcription 1)
- STAT3 (signal transducer and activator of transcription 3)
- STAT5A (signal transducer and activator of transcription 5A)
- TAF1 (TATA-box binding protein associated factor 1)
- TAL1 (TAL bHLH transcription factor 1, erythroid differentiation factor)
- TBL1XR1 (TBL1X/Y related 1)
- TBP (TATA-box binding protein)
- TCF12 (transcription factor 12)
- TEAD4 (TEA domain transcription factor 4)
- TRIM28 (tripartite motif containing 28)
- UBTF (upstream binding transcription factor)
- USF1 (upstream transcription factor 1)
- WRNIP1 (WRN helicase interacting protein 1)
- YY1 (YY1 transcription factor)
- ZBTB33 (zinc finger and BTB domain containing 33)
- ZBTB7A (zinc finger and BTB domain containing 7A)
- ZC3H11A (zinc finger CCCH-type containing 11A)
- ZKSCAN1 (zinc finger with KRAB and SCAN domains 1)
- ZMIZ1 (zinc finger MIZ-type containing 1)
- ZNF143 (zinc finger protein 143)
- ZNF263 (zinc finger protein 263)
- ZNF274 (zinc finger protein 274)
- ZNF384 (zinc finger protein 384)

Gene set: PMC12074813-aging-17-206236-s004.xlsx-WRN-ARID3A_ARID3A
Study: PMC12074813
